Organism: Mus musculus
Source: Enrichr library MGI Mammalian Phenotype Level 4 2024
Set type: genes associated with a phenotype
Resource: http://www.informatics.jax.org/

Genes (52):
Abcc9, Ace, Adm, Adora2a, Adrb2, Agt, Agtr1a, Agtr2, Apela, Arl6, Brs3, Cacnb3, Cav1, Cdkn1c, Clcn2, Crhr2, Cyp11b1, CYP4A11, Ddah1, Drd5, Edn1, Esr2, Folh1, Gucy1a1, Hprt1,
Hras, Ido1, Ier3, Igf1, Inf2, Kcnma1, Kcnmb1, Lrig3, Mkks, Ncf1, Nos2, Nos3, Npr1, Pcsk2, Podxl, Pparg, Ppm1l, Prkg1, Ptger2, Ptgis, Ptgs2, Rgs2, Smad6, Strn, Tlr5,
Trpc6, Uox

Gene set: Increased Systemic Arterial Blood Pressure MP:0002842
